Gene list: Adrenoceptors
Species: Homo sapiens
Database: Enrichr library Reactome Pathways 2024
Set type: genes taking part in a curated pathway
Resource: https://reactome.org/download-data

Genes (9):
- ADRA1A (adrenoceptor alpha 1A)
- ADRA1B (adrenoceptor alpha 1B)
- ADRA1D (adrenoceptor alpha 1D)
- ADRA2A (adrenoceptor alpha 2A)
- ADRA2B (adrenoceptor alpha 2B)
- ADRA2C (adrenoceptor alpha 2C)
- ADRB1 (adrenoceptor beta 1)
- ADRB2 (adrenoceptor beta 2)
- ADRB3 (adrenoceptor beta 3)
